Organism: Caenorhabditis elegans
Source: WormEnrichr library GO Biological Process 2018
Set type: genes annotated to a Gene Ontology biological process

Genes (98):
sqv-2, apc-11, npp-2, let-4, ife-3, sqv-7, rft-1, exo-3, hsp-60, let-2, let-413, copz-1, ife-1, sqv-1, lem-3, lin-53, cye-1, pes-1, skr-2, pam-1, mrck-1, chc-1, mett-10, polk-1, eef-1A.1,
chk-1, mix-1, spd-1, rnt-1, sqv-4, npp-10, ttx-1, pos-1, cul-1, ife-2, copb-2, lis-1, mel-11, vha-1, hrpk-1, tac-1, sqv-8, ceh-43, smu-1, wrm-1, rack-1, rab-5, plin-1, rad-8, spd-3,
egl-27, csk-1, elli-1, tat-5, ubc-9, npp-3, apa-2, hmp-2, aps-2, ife-5, unc-73, unc-94, mus-101, egl-26, cbp-1, arf-5, smo-1, eef-1A.2, npp-6, dss-1, set-1, mig-6, lin-52, sca-1, mel-32,
mec-8, lin-59, unc-101, smu-2, drp-1, npp-1, dlg-1, phb-1, sqv-3, hlh-2, egl-38, F19B6.1, phb-2, sos-1, npp-11, vha-4, dnj-10, arf-1, ani-2, ani-1, pat-10, spd-2, him-14

Gene set: atg-7
